microRNA set: TXN2
Species: Homo sapiens
Database: miEAA, miRTarBase mature

microRNAs (6):
- hsa-miR-16-5p
- hsa-miR-186-5p
- hsa-miR-27a-5p
- hsa-miR-296-3p
- hsa-miR-425-5p
- hsa-miR-877-5p
